microRNA set: ZCCHC2
Species: Homo sapiens
Database: miEAA, NPInter precursor

microRNAs (4):
hsa-mir-148a, hsa-mir-148b, hsa-mir-320a, hsa-mir-6838
